Organism: Rattus norvegicus
Source: Rat Genome Database disease ontology annotations
Evidence codes: ISO sequence orthology

Genes annotated directly (1):
- Col27a1 (collagen type XXVII alpha 1 chain): ISO from OMIM; ISO from ClinVar PMID:16199547

Disease: Steel Syndrome
Steel syndrome (STLS) is characterized by characteristic facies, dislocated hips and radial heads, carpal coalition (fusion of carpal bones), short stature, scoliosis, and cervical spine anomalies. The dislocated hips are resistant to surgical intervention. STLS is caused by homozygous or compound heterozygous mutation in the COL27A1 gene on chromosome 9q32. (OMIM)
Identifier: DOID:9007513
Synonyms: COL27A1-RELATED CONDITION; DISLOCATED HIPS AND RADIAL HEADS, CARPAL COALITION, SCOLIOSIS, AND SHORT STATURE; STLS
Parent terms: is a syndrome; is a Musculoskeletal Abnormalities
